Set: Ewings sarcoma-primitive neuroectodermal tumor (PNET)
Species: Homo sapiens
Database: Enrichr library DisGeNET
Set type: genes associated with a disease
Resource: https://www.disgenet.org

Genes (41):
ABCB6 ATRX B2M CBL CD53 CD58 CD99 CDK2 CDK9 CDKN2A CEACAM5 CHGA CHGB EGFR ENO2 ERBB2 ERG EWSR1 EZH2 FGF2 FLI1 FLII FLT3 GRP IL1B
INA ITGA2 KIT LIF MDM2 MGMT MRC1 NEFL NRG1 NTRK1 PDGFRA PGP TH TNF TP53 WT1
